GO term: phosphoenolpyruvate carboxykinase activity
Species: Sus scrofa
Database: Gene Ontology annotations
Description: Catalysis of the reaction: phosphate + oxaloacetate = phosphoenolpyruvate + CO2 + other reaction products.
Identifier: GO:0004611
Parent terms: is a carboxy-lyase activity
Child terms with annotated genes: phosphoenolpyruvate carboxykinase (GTP) activity (2)
Aspect: molecular function
Evidence codes: IEA electronic annotation

Genes annotated directly (2):
- PCK1 (phosphoenolpyruvate carboxykinase 1): enables, IEA
- PCK2 (phosphoenolpyruvate carboxykinase 2, mitochondrial): enables, IEA
